# nucleolar large rRNA transcription by RNA polymerase I

Organism: Dictyostelium discoideum
Source: Gene Ontology annotations
Aspect: biological process
Evidence codes: IBA biological aspect of ancestor

The synthesis of the large ribosomal RNA (rRNA) transcript which encodes several rRNAs, e.g. in mammals 28S, 18S and 5.8S, from a nuclear DNA template transcribed by RNA polymerase I.

Genes annotated directly (2):
- rpa1 (RNA polymerase I, largest subunit): involved in, IBA
- DDB_G0274953 (hypothetical protein): involved in, IBA

Identifier: GO:0042790
Synonyms: transcription of nuclear large rRNA transcript from RNA polymerase I promoter; transcription of nuclear rRNA large Pol I transcript; transcription of nucleolar large rRNA by RNA polymerase I
Parent terms: is a transcription by RNA polymerase I; is a rRNA transcription
